Organism: Arabidopsis thaliana
Source: Gene Ontology annotations
Aspect: biological process
Further genes annotated only to more specific terms: 2451
Evidence codes: IMP mutant phenotype

Genes annotated directly (5):
- SIGC (RNApolymerase sigma-subunit C): involved in, IMP PMID:12602869
- SIGA (sigma factor A): involved in, IMP PMID:12602869
- SIGE (sigma factor E): involved in, IMP PMID:14976253
- SIG4 (sigma factor 4): involved in, IMP PMID:16243785
- SIG2 (RNApolymerase sigma subunit 2): involved in, IMP PMID:12602869

GO term: regulation of RNA biosynthetic process
Any process that modulates the frequency, rate or extent of RNA biosynthetic process.
Identifier: GO:2001141
Synonyms: regulation of RNA anabolism; regulation of RNA biosynthesis; regulation of RNA formation; regulation of RNA synthesis
Parent terms: is a regulation of macromolecule biosynthetic process; is a regulation of RNA metabolic process
Regulates: regulates RNA biosynthetic process
Child terms with annotated genes: regulation of DNA-templated transcription (2456); regulation of termination of DNA-templated transcription (2); negative regulation of RNA biosynthetic process (296); positive regulation of RNA biosynthetic process (582)
